Organism: Homo sapiens
Source: ChEA3 tissue library, upper GI
Content: genes co-expressed with the factor in samples of this tissue

Co-expressed genes (300):
EEF2, RUSF1, MINK1, PTPRF, CLUH, CCDC71, MPRIP, NHSL3, SRCAP, SACK1H, P4HB, DLST, ACTN4, JUP, SCRIB, TTLL12, TRAPPC10, SMG5, HR, CNOT12, DHCR24, LRP10, RETSAT, CEP170B, MICALL1,
ESRRA, APH1A, PKP3, DDR1, TBC1D2, ATP1A1, LSR, FBXW5, AGRN, GCN1, DAB2IP, JAG1, CDC42BPB, ZC3H7B, EIF4G1, INTS1, PCNX3, PRRC2A, GRN, ATP2A2, ILRUN, SLC7A1, FKBP8, SEPTIN9, NECTIN1,
CNOT1, PLEC, EPS8L2, ESRP2, NIBAN2, UGT1A4, LAD1, ZBTB7B, ANAPC2, ARHGEF11, CELSR2, CES2, TAOK2, ITGA3, ANXA11, CLTB, CAPN1, ELMO3, SCNN1A, RAI1, GANAB, CABIN1, PSKH1, KIFC2, IGLV5-52,
LAMA5, SLC27A4, ARFGEF2, CDC42BPG, SACK1G, UGT1A3, SRRM2, DIAPH1, TEKTIP1, RP11-274B21.4, PKP1, PLEKHA7, NFE2L1, NDST1, SEC16A, SNRNP70, APP, ITPR3, NUTM2G, KIF1C, ITGB4, ENTPD6, LIMK2, EPHA2, GPT2,
GTF2IP4, SEC61A1, CAPN15, SBF1, SRC, HDLBP, FBXL19, STAT6, RNPEPL1, PLCB3, RP11-504G3.4, PLXNB2, U2AF2, RPS6KA4, CKMT1A, SLC38A1, CTSD, LGALS3BP, SFN, TMEM259, HSFX1, SDC1, PIEZO1, SPINT1, MTSS2,
KDM2A, FLII, ATN1, POM121, NGEF, ARHGEF34P, RABL6, TTC7A, XXBAC-BPG246D15.9, RPLP0, LMNA, MROH6, PCDH1, TKT, PLXNB1, FASN, ACADVL, HELZ2, ABCA2, ARHGAP23, KMT2D, TP53TG5, TNRC18, ATRN, TBC1D9B,
MTOR, RP11-5A19.5, ZNF768, ANKRD52, MFN2, ARHGEF16, MYH14, IQGAP1, KLK8, ESRP1, CENPB, EZR, NLRX1, RAPGEF1, TRAF7, PPAN-P2RY11, AKT1, SERPINB5, MYH9, TMEM63B, SEMA4B, HTT, SLC38A10, UBQLN1, STK40,
PACSIN2, LLGL2, PGD, TMEM250, DUOX1, SLC25A5P1, SPTBN2, HUWE1, EIF4G2, DYNC1H1, NDOR1, TDRD7, AMBRA1, CLPTM1, LASP1, UHMK1, HIRA, ATXN2L, PACSIN3, ADAM15, DOT1L, ALDOA, DGCR2, CTNND1, KBTBD4,
TET3, SEC24C, AHNAK2, CCAR2, PTBP3, RNPEP, ARHGEF18, STEAP3, TOR4A, SLC35C1, CTD-2010I16.1, PRRC2B, SRXN1, IRAK1, QSOX1, HYOU1, WDR6, PROM2, ST14, NBEAL2, ACO2, TRIM26, ARHGEF5, MMP14, CYFIP1,
MGAT4B, CD44, AEN, DNAJC5, C17orf100, RAVER1, UBE3C, RP4-730K3.3, BIVM-ERCC5, HNRNPUL2-BSCL2, PARP10, GAK, LARP1, NACC1, KIAA1671, TVP23C-CDRT4, PRPF8, ARHGEF4, PRPF19, USP35, POLR2A, SENP3, TRRAP, GIPC1, CHP1,
DGKZ, VCP, TMBIM1, TINAGL1, TAP2, SQOR, GRHL2, CAPN2, PSMD3, TMEM129, RPTOR, EHBP1L1, MST1R, SBNO2, VARS1, SUN1, UBE2FP1, EVPL, LRATD2, SPTAN1, VPS13D, CS, ABR, UNC13D, TOM1L2,
ABHD16B, GOLGA3, UBR4, ENTPD7, MYO1E, PTK6, UBA1, ITPRID2, TSSK6, LETM1, MARS1, TTC22, ESPL1, THEM6, SLC39A14, TPD52L2, ADGRG1, UPF1, PKDREJ, SLC39A7, C1orf116, ME1, TMBIM6, SND1, ERBB2

Transcription factor: SREBF2 (sterol regulatory element binding transcription factor 2)
